Organism: Rattus norvegicus
Source: Rat Genome Database disease ontology annotations
Evidence codes: ISO sequence orthology

Genes annotated directly (1):
- Stub1 (STIP1 homology and U-box containing protein 1): ISO from OMIM; ISO from ClinVar PMID:10330192

Disease: cerebellar ataxia type 48
An autosomal dominant cerebellar ataxia characterized by mid-adult onset of gait ataxia and/or cognitive-affective symptoms that has material basis in heterozygous mutation in the STUB1 gene on chromosome 16p13.3.
Identifier: DOID:0111746
Synonyms: SCA48; spinocerebellar ataxia 48
Parent terms: is a autosomal dominant cerebellar ataxia
